Organism: Danio rerio
Source: Gene Ontology annotations
Aspect: molecular function
Evidence codes: IBA biological aspect of ancestor; IEA electronic annotation

Genes annotated directly (3):
- anxa1a (annexin A1a): enables, IEA
- angptl3 (angiopoietin like 3): enables, IBA; IEA
- apoc1 (apolipoprotein C1): enables, IBA

GO term: phospholipase inhibitor activity
Binds to and stops, prevents or reduces the activity of a phospholipase, an enzyme that catalyzes of the hydrolysis of a phospholipid.
Identifier: GO:0004859
Parent terms: is a lipase inhibitor activity
